Organism: Homo sapiens
Source: ChEA3 tissue library, lymphatic
Content: genes co-expressed with the factor in samples of this tissue

Co-expressed genes (300):
ZNF230, NSUN3, TIPIN, GAPVD1, PMS2P7, DHX8, KIF18A, EID2B, KLHL27, FAM217B, ARB2A, TRIM68, LATS1, H3P6, CCDC134, AQR, ZNF850, PIGM, RP1-76C18.1, ZNF155, COIL, MBTPS2, LIN54, TBCCD1, NFXL1,
UBXN2B, PRIM1, C1DP1, TYW1B, TMEM11, DCPH1, MKS1, CTD-3214H19.4, GDPD1, COL9A1, MTF1, BRD7P4, CYB561D1, CMTM6, ISCA2, MSANTD4, GS1-124K5.12, ST20, SBNO1, RP11-175P13.3, ESYT3, RP11-93O17.2, WDR20, DIABLO, EIF4EP2,
PALB2, COMMD2, TMEM216, TMSB4XP4, ARL6IP6, RP11-124D2.7, TPMTP1, ZNF343, PIGF, DOCK8-AS1, ZBTB3, C5orf22, SLC30A6, KATNA1, ZNF584, RNF34, TMEM184C, LYSMD4, MTHFD2P1, EEF1DP3, HARBI1, TMEM169, MSS51, SEMA4F, IL12RB1,
ZNF81, FAM169A, VPS4B, NIFKP4, SLFNL1, ARK2C, LMOD3, FNIP1, CDKAL1, VPS37A, IL18RAP, SMIM12, ZNF567, PIK3CD, AVL9, SIX3, FAM161A, GIMAP2, MFAP1, TMEM68, SMIM1, CTC-479C5.12, STYX, VTI1A, KIF3A,
MTO1, MRPL37P1, FANCF, LRRC40, SUMO4, HYCC1, ZNF724, CNEP1R1, RPS6KA5, FAAP24, SERBP1P1, HTN1, ASTE1, ZNF624, CENPK, ARMC8, TMEM140, RAD18, CYP4F22, EXOSC3P1, ZNF611, HRH4, UQCC6, HPS3, KBTBD7,
AFG2A, TSGA10, ZMYM5, LLNLF-173C4.1, NCR1, ATPSCKMT, TLCD3B, ZNF565, NPM1P33, METTL5, ACTBP11, IL10RB, VPS33A, LIPT1, RIMOC1, CHAF1B, ELP1, GPR68, CTR9, MACIR, ESCO2, GCM1, BORCS5, PHTF1, RP11-78H18.2,
SELPLG, PSTK, DBR1, CMC2, ATP8B4, CCDC74BP1, ZC3HAV1, TPMT, TAF1B, FUT7, SPAG1, BIN2, ACTG1P11, ACTG1P2, EMC3-AS1, POC1B-GALNT4, GSTCD, DCUN1D1, ZNF526, KLHL7, EYS, SNHG33, ASB8, TBC1D31, BLM,
THG1L, RABIF, C8orf76, RNASEL, PSPH, XRCC4, ING3, ZNF568, ACTG1P21, IKBKE, ELP4, CTC-470C15.1, RPA1, PRAM1, CEP72, TMEM164, ZNF552, SNRNP48, COX19, ST8SIA4, TRAF6, SPIN4, ASPHD2, AP006285.1, AP006285.2,
CD40LG, MIEF2, PPOX, RP11-345J4.5, RAPGEF6, FANCB, CD58, EMBP1, TRGV7, ZNF597, MLX, AC141586.5, VPS41, TEX30, ZCCHC4, GIMAP6, UTP11, RPS6P25, ZSCAN22, IL2RG, R3HCC1L, MRPL48, ZNF227, AC013264.1, SMAP1,
IRF1, H3P16, ETV7, HYCC2, JAGN1, PMS2P1, PAK2, SLC35G6, NTAQ1, TMEM267, HMGB1P9, RP1-145M24.1, ERN1, ZNF549, SPAST, DTX2P1, YWHAZ, TAPBP, ATP5MC3, AGO4, RP11-680G24.4, TMSB4XP2, LLNLF-173C4.2, TOR1A, RNF4,
WIPF2, TESMIN, CKLF-CMTM1, RP11-628J14.1, UQCC4, CENPCP1, EEF1AKMT3, CASP3, IL18R1, TMEM213, ZNF627, IFT25, BANF1P3, SH2D1B, ZNF169, CDC42P6, CRIPT, GOT2P3, FBXO42, EYA3, SLFN12L, TAF9B, ZNF716, HELZ, E2F3,
TAOK3, KLHL26, USP38, YAE1, ACTBP7, NT5C2, RP11-615J4.4, NCR2, TXK, CAAP1, SLA, ZMYM1, CH17-12M21.1, ZNF620, MRPL3, TMEM41B, UBR7, KARS1P1, ADAM8, RP11-435I10.4, MPZL3, COG5, KIFAP3, RLIMP2, RLIM

Transcription factor: ZNF2 (zinc finger protein 2)
